SRF HCT116 HG19
Homo sapiens, ChEA3, ENCODE ChIP-seq library

Content: genes bound by the factor in one ENCODE ChIP-seq experiment

Putative targets (374):
TRAPPC2B, U2SURP, FAM32A, MAGOHB, GATC, BCL9, EEF1B2, PCOLCE2, FANCD2, ACOX3, PRPF31, OSBPL2, ARPC5, TRUB1, PALB2, ANAPC2, N4BP1, NFX1, SNORA41, RPIA, CDC23, MUS81, KLF7, SBDS, GPKOW,
C2CD5, VPS13D, DEGS1, ZNF268, DET1, MAP3K7, LDB3, TERC, B4GALT1, TBL3, TRMT10A, NUMB, MED27, ING4, ACYP2, TSR2, CARF, VAMP4, KIF16B, ELL2, EMC3, AREL1, RAET1K, ERCC5, WNT6,
TCEA1, DZANK1, ZNF408, TUFT1, SNORD51, CLIC3, DDX51, EGR1, CWC25, MIR4426, CAPN2, THAP4, PCNP, POLA1, DCTN5, MIR4505, CPPED1, FCF1, EIF2B1, SUN2, RFC1, KLHDC10, NPAS2, SRRD, MYL12A,
MORC3, MIR4727, BFAR, LACTB, EMC4, IRF3, CTDP1, ATP9B, TYW2, PDCL3, TSN, NR2F6, CDK11A, DHX33, MCL1, RAB11B, ATXN1L, NR2F1, EBF3, PGBD4, HPS4, BLOC1S5-TXNDC5, ZNF644, PRDM4, TAOK3,
SRF, SURF6, CDK11B, POP4, TADA3, PPP1R37, ACTR3, MIRLET7A2, NOC4L, LRP12, CENPW, CCNB1IP1, KDM3A, C1D, PURB, MRPL4, MIR638, BLOC1S5, CENPQ, GPALPP1, HEATR5A, HNRNPA1L2, ISY1, EGR4, SSU72,
BCL10, SOST, ZNHIT3, ULBP1, GSTP1, KDM7A, VPS72, PIGG, MBIP, RPS27A, TFPT, DDAH1, RNF166, COX19, RPL24, RND3, GLIPR1, NR4A3, OSGIN2, SMU1, PWP1, IDH3B, RAD18, NUFIP1, PLAA,
FOXL1, PSMG3, GPATCH4, IPO11, DDX18, MAT1A, EXOC2, SSNA1, PTCD1, CMTR1, GLOD4, UBALD1, NPHP1, PEX14, VCL, MYO1E, RPS6KB2, PSKH1, UBE2T, PLOD1, NUBPL, ATG4B, RBM28, TAF3, BOD1,
TNIK, CPSF4, MYL9, H2AC21, FOSB, SYT11, CLPTM1L, TYW1, GLIPR2, FBXW9, RSU1, SNRPB2, DNM2, CCNA2, SBDSP1, UBR2, TRMT44, LDAF1, E2F8, MUL1, LMCD1, RGL1, PARN, GRK6, WDR36,
MAPKAPK2, ANXA3, ISG15, TCF7, ISY1-RAB43, ACTB, FOSL1, NDUFS5, ARPC4-TTLL3, LIX1L, CHMP4B, ABT1, MIR4736, NDUFS1, SP140L, PSMG3-AS1, DAPK3, TNS4, WFDC3, OFD1, ARHGAP1, SNRPC, TBCE, U2AF1, WDR1,
SLC25A53, ZNF548, GBP2, ECD, PPIL4, SINHCAF, KAT5, MEGF8, BDP1, CTNND1, KRT19, COPS8, ZSWIM4, RPL23, KATNB1, DNAL4, EGR2, DIPK1A, CTBS, EXTL2, DHDDS, SPRYD4, DGKH, TTLL5, TRMT10C,
DYNC2I1, ADPGK, HMGXB4, TEX2, SNORA21, CTNNBIP1, RBM42, CTU2, CHMP1B, ROCK2, CNN2, PSMD3, TRMT61B, H2AC20, KDSR, GADD45G, ACTG1, HUWE1, TBC1D10B, ECH1, ZNF721, PPBPP2, DDX28, FLNA, RRM1,
AGPAT4, RWDD1, ZNF585B, FERMT2, EIF2B3, CDCA5, HSPA12A, JUNB, SNORA7A, MRM3, CIDECP1, SNX18, SLC30A7, DUSP2, SNORD114-28, PDCD5, PET117, MIR615, ALG10B, PTMS, LIN54, SND1, DPH1, RAD51AP2, CEACAM21,
MMUT, HAUS5, TRAPPC2, AKAP12, PDLIM5, FOS, ZNF547, TYW1B, MTTP, CWF19L1, DUS2, TMEM167B, NUP153, ZNF26, CCDC126, ZFPL1, FBXW2, FAN1, DSC2, MED9, ZSWIM6, GON4L, MED6, MOB3C, MAP3K14,
COX16, BATF2, VCPKMT, SNORD114-27, RPL32, ARPC4, RANBP6, NAF1, MAPK14, NDOR1, HDAC6, WDR74, TBX18, RPL22, SEPTIN7P2, STMND1, TTC1, NR2F1-AS1, COPS4, WDR12, RBSN, HOMER1, PPP2R3B, TUBGCP6, PFKFB3,
FAM149B1, CAPN13, EIF3H, GTF2H3, POLR3F, BCL2L12, GABARAPL2, TPM4, CFL1, ATF7IP, TMEM203, H2BC21, CCDC59, EGR3, SPTLC1, SNORD114-26, NDUFB6, IFT74, MYH9, TRIAP1, EXOSC9, UFL1, SNORD114-29, DNTTIP1
